PROSTATE-SPECIFIC ANTIGEN LEVELS
Homo sapiens, Enrichr library GWAS Catalog 2025

Set type: genes mapped to variants associated with a trait
Resource: https://www.ebi.ac.uk/gwas

Genes (39):
- MMP7 (matrix metallopeptidase 7)
- MSMB (microseminoprotein beta)
- RRAGB (Ras related GTP binding B)
- MYC (MYC proto-oncogene, bHLH transcription factor)
- TBX3 (T-box transcription factor 3)
- JAZF1 (JAZF zinc finger 1)
- RAB29 (RAB29, member RAS oncogene family)
- KLK15 (kallikrein related peptidase 15)
- SPAG6 (sperm associated antigen 6)
- CIMAP1A (ciliary microtubule associated protein 1A)
- NKX3-1 (NK3 homeobox 1)
- BMI1 (BMI1 proto-oncogene, polycomb ring finger)
- RAI2 (retinoic acid induced 2)
- SLC41A1 (solute carrier family 41 member 1)
- KLK2 (kallikrein related peptidase 2)
- SLC45A3 (solute carrier family 45 member 3)
- HNF1B (HNF1 homeobox B)
- WDR11 (WD repeat domain 11)
- TLR4 (toll like receptor 4)
- TFAP4 (transcription factor AP-4)
- CLPTM1L (CLPTM1 like)
- ZNF827 (zinc finger protein 827)
- LMO4 (LIM domain only 4)
- FGFR2 (fibroblast growth factor receptor 2)
- NUCKS1 (nuclear casein kinase and cyclin dependent kinase substrate 1)
- KLK3 (kallikrein related peptidase 3)
- ATF7IP (activating transcription factor 7 interacting protein)
- COMMD3 (COMM domain containing 3)
- EHF (ETS homologous factor)
- SERPINA3 (serpin family A member 3)
- TERT (telomerase reverse transcriptase)
- PHF19 (PHD finger protein 19)
- APIP (APAF1 interacting protein)
- VEGFA (vascular endothelial growth factor A)
- PDGFC (platelet derived growth factor C)
- GLIS2 (GLIS family zinc finger 2)
- EIF2S3 (eukaryotic translation initiation factor 2 subunit gamma)
- BCL11A (BCL11 transcription factor A)
- KLHL15 (kelch like family member 15)
